Organism: Homo sapiens
Source: Harmonizome dataset DISEASES Text-mining Gene-Disease Association Evidence Scores
Set type: disease
Association: gene-disease associations from automated text-mining of biomedical literature
Measurement: association by text-mining

Genes (22):
- TNFRSF18 (TNF receptor superfamily member 18)
- IKBKG (inhibitor of nuclear factor kappa B kinase regulatory subunit gamma)
- MED28 (mediator complex subunit 28)
- MADCAM1 (mucosal vascular addressin cell adhesion molecule 1)
- DAP (death associated protein)
- COX5A (cytochrome c oxidase subunit 5A)
- SDC1 (syndecan 1)
- FGF7 (fibroblast growth factor 7)
- NPS (neuropeptide S)
- ANGPT2 (angiopoietin 2)
- ANGPT1 (angiopoietin 1)
- FOXP3 (forkhead box P3)
- CD68 (CD68 molecule)
- FASN (fatty acid synthase)
- CD4 (CD4 molecule)
- IL5 (interleukin 5)
- CD7 (CD7 molecule)
- VIP (vasoactive intestinal peptide)
- PRF1 (perforin 1)
- DPP4 (dipeptidyl peptidase 4)
- ELANE (elastase, neutrophil expressed)
- IL2RA (interleukin 2 receptor subunit alpha)

Set: spongiotic dermatitis
